Organism: Mus musculus
Source: miEAA, miRBase Seed family mature

microRNAs (1):
mmu-miR-5107-5p

microRNA set: GGGCAGA
